ZNF600 (zinc finger protein 600)
Homo sapiens, ChEA3 tissue library, hematopoietic

Content: genes co-expressed with the factor in samples of this tissue

Co-expressed genes (300):
RP11-955H22.4, RP11-617O8.1, CTC-398G3.6, DLEC1P1, PMEL, PCDHGB7, BLZF2P, EN2, DPPA3P1, PSRC1, CCDC169-SOHLH2, CTD-2342N23.2, CTD-2272D18.2, RPL21P133, HEATR6, SOHLH2, KIF27, KRTAP5-5, NKAPL, CENPVL1, RP11-141O19.1, GS1-115G20.2, KRTAP5-7, RP11-177A2.5, PTAFR,
RPL7P39, RP11-1036E20.7, AC114755.7, ARL17A, RP11-72B4.2, OR2L6P, BMS1P7, DPRXP1, SNRPCP20, ZHX3, SLC39A13, JAM2, RP11-745I13.1, HMBOX1, GDF11, RP11-447L10.1, SF3B3, RPL9P3, MARK2P5, KLRF1, TNFSF15, UBE2CP1, TPI1P4, RP11-216N14.10, POGK,
KRTAP29-1, KLRK1, RSU1P3, RP11-652G5.2, FDX2, BRK1P2, MROH8, TRDC, SH3BGR, OR2Z1, RPL23AP31, RP11-211A18.1, IRX4, ATP5PDP1, COG7, TAF9P1, TAF9P2, RPS7P2, NIPSNAP3B, SH2D1B, RP11-213G2.1, GMPR2, AKR1B1P2, RFPL3, AC092566.1,
CDC37P1, SIRT2, RP11-20I23.1, KLRC1, GNLY, MKI67P1, AC137675.1, RP4-635A23.4, RP11-732A19.1, PLS1, TXK, TRDJ4, DNAJA1P2, CCNQP3, LAS1L, OR7E154P, FAM149B1P1, EEF1GP3, RPL39P28, BBS2, GIMAP7, RPL7P40, ZNF578, DNM1P30, SAMD3,
FGD1, TAF9BP2, ZNF763, KRR1P1, AC090453.1, RP1-140K8.3, RP11-734E19.1, RP11-745A24.1, MCF2L, REM1, RPSAP19, TEX21P, NEIL3, RP11-252I14.1, MTCO1P52, TVP23CP1, PARP1P1, TC2N, TRBJ2-2P, SPTSSB, POFUT3, AC138472.4, RP11-457M11.6, UBE2NP1, OR4A5,
PHLDB2, TMEM35B, ZNF280B, RABEPK, NPHS1, PRF1, AC107083.1, STEAP1B, ZNF680, HIGD1AP2, USP30, CLASP1, SIGLEC11, CDK4P1, CMC1, GZMB, ABCF2P2, NCOA5, TMTC1, LPIN1, ZAP70, SPON2, DVL3, ZNF725P, RP11-249L21.2,
AC093838.4, PDE6G, FGFBP2, ZNF296, WASHC1, FOXI2, RBM6, KLRD1, CLUHP10, IL18RAP, RP11-29H23.7, VEZT, AC105339.1, SKIC3, SLC10A7, IL2RB, HMGB3P32, RP3-461F17.2, S1PR5, HNRNPCP6, MAP3K12, SPEF2, CYB5B, GNL1, GRIN2C,
HMGB1P17, AC002075.4, SELL, SCML4, HIVEP3, RWDD4P1, CD247, WSCD2, BEND7, MTMR9LP, RP11-613M10.9, PIGR, CTD-2347I17.1, RP11-133N21.7, LYRM4, GZMA, RP11-1029F8.1, CLIC3, KIR2DL2, CFI, PDLIM3, RP11-413E6.11, OR4A43P, IFT140, AC016712.1,
RNPS1P1, PPP2R3A, MYOM2, RHPN2, HOGA1, LONRF2, HSPD1P16, RP11-69L16.5, RP11-192B18.1, PEX39, ANP32CP, PRPF40B, RPL31P61, RPL21P47, GAPDHP25, APOL2, TNFSF8, KIR3DL2, SYT9, UBE2HP1, FLJ42102, GSDMC, KIR2DL3, POLR3GL, RPL34P18,
N4BP2, ZNF790, BEAN1, PARP4P3, KIR3DL1, PLA2G4B, RP3-514P16.1, ABCC12, NLGN1, RP11-60E8.4, IYD, RGS22, RPS19P6, RPSAP22, TCF23, SLAMF6, PANX1, FAM238B, PYGL, RHOF, SRGAP3, SEPTIN1, OR2T33, LRRC37A11P, GPR65,
ACE, TMLHE, RPL23AP82, RP11-58A17.2, CYB561D1, RP11-480N24.4, ANAPC1, FN3K, IL21R, VN1R2, FTO, CTSW, CD3E, SLC28A2, MRPL48, SLC39A9, SYTL3, ADH5P4, BRMS1L, CD2, IL17B, RP11-395L14.17, ZNF674, NBPF7P, RP11-680E19.1,
MRPL17, TMEM214, AAMDC, CACNA1G, RP11-734J24.1, GSTM2, SCFD2, CFHR1, MTNR1B, ERVK3-1, GZMM, SKAP1, AC073551.1, RP11-261B23.2, MCMDC2, MCOLN1, NTPCR, GGH, UGT1A7, SPAAR, HOPX, ACP6, LCK, RASSF6, SYCP1
